microRNA set: AVIL
Species: Homo sapiens
Database: miEAA, miRTarBase mature

microRNAs (1):
hsa-miR-9-5p
